Organism: Homo sapiens
Source: Gene Ontology annotations
Aspect: biological process
Evidence codes: ISS sequence or structural similarity

Genes annotated directly (1):
- ITGB1 (integrin subunit beta 1): acts upstream of or within negative effect, ISS (occurs in brain gray matter; causally upstream of regulation of spontaneous synaptic transmission; occurs in brain gray matter; causally upstream of regulation of spontaneous synaptic transmission; causally upstream of positive regulation of glutamate uptake involved in transmission of nerve impulse)

GO term: reactive gliosis
A coordinated response of central nervous system (CNS) glial cells-including astrocytes, microglia, and NG2 glia-to injury, infection, or disease, characterized by changes in gene expression, morphology, proliferation, and extracellular matrix production. Reactive gliosis can range from transient glial activation to the formation of a persistent glial scar border.
Identifier: GO:0150103
Parent terms: is a neuroinflammatory response
